Innate lymphoid cell 1, Intestine
Mus musculus, CellMarker 2.0

Cell Ontology: CL:0001077
Papers: Multidimensional molecular controls defining NK/ILC6 identity in cancers. Seminars in immunology 2020 (PMID 33272899)
Tissue: Intestine
Condition: normal

Marker genes (1):
- Itgae (integrin alpha E, epithelial-associated): reported as CD103; review (PMID 33272899)
